Organism: Homo sapiens
Source: Human Protein Atlas

Genes (131):
- OLFM1 (olfactomedin 1)
- EFNA1 (ephrin A1)
- CXCL17 (C-X-C motif chemokine ligand 17)
- MDGA1 (MAM domain containing glycosylphosphatidylinositol anchor 1)
- C6orf58 (chromosome 6 open reading frame 58)
- ANGPTL4 (angiopoietin like 4)
- SLIT2 (slit guidance ligand 2)
- COL15A1 (collagen type XV alpha 1 chain)
- ECM1 (extracellular matrix protein 1)
- CHL1 (cell adhesion molecule L1 like)
- ESM1 (endothelial cell specific molecule 1)
- KIAA0319 (KIAA0319)
- FAM3C (FAM3 metabolism regulating signaling molecule C)
- WNT7B (Wnt family member 7B)
- DRAXIN (dorsal inhibitory axon guidance protein)
- TWSG1 (twisted gastrulation BMP signaling modulator 1)
- SCUBE2 (signal peptide, CUB domain and EGF like domain containing 2)
- GPX4 (glutathione peroxidase 4)
- MMRN2 (multimerin 2)
- WNT5B (Wnt family member 5B)
- CRB2 (crumbs cell polarity complex component 2)
- NTNG2 (netrin G2)
- WNT2B (Wnt family member 2B)
- DNASE2 (deoxyribonuclease 2, lysosomal)
- TSKU (tsukushi, small leucine rich proteoglycan)
- PAX2 (paired box 2)
- WNT7A (Wnt family member 7A)
- VWC2L (von Willebrand factor C domain containing 2 like)
- NTNG1 (netrin G1)
- NOTCH2NLA (notch 2 N-terminal like A)
- FLRT2 (fibronectin leucine rich transmembrane protein 2)
- WNT8A (Wnt family member 8A)
- SEMA3E (semaphorin 3E)
- TLL1 (tolloid like 1)
- SFRP5 (secreted frizzled related protein 5)
- WNT5A (Wnt family member 5A)
- WNT4 (Wnt family member 4)
- RSPO2 (R-spondin 2)
- SPATA20 (spermatogenesis associated 20)
- ANGPTL6 (angiopoietin like 6)
- ANGPT2 (angiopoietin 2)
- WNT3A (Wnt family member 3A)
- COL4A1 (collagen type IV alpha 1 chain)
- CHRD (chordin)
- RELN (reelin)
- SPESP1 (sperm equatorial segment protein 1)
- GLDN (gliomedin)
- EMC10 (ER membrane protein complex subunit 10)
- ANG (angiogenin)
- WNT16 (Wnt family member 16)
- AGGF1 (angiogenic factor with G-patch and FHA domains 1)
- DKK3 (dickkopf Wnt signaling pathway inhibitor 3)
- KAZALD1 (Kazal type serine peptidase inhibitor domain 1)
- SFRP1 (secreted frizzled related protein 1)
- DEAF1 (DEAF1 transcription factor)
- THSD7A (thrombospondin type 1 domain containing 7A)
- WNT9B (Wnt family member 9B)
- SEMA3B (semaphorin 3B)
- SLIT1 (slit guidance ligand 1)
- SPATA6 (spermatogenesis associated 6)
- SLIT3 (slit guidance ligand 3)
- WNT6 (Wnt family member 6)
- WNT11 (Wnt family member 11)
- SFRP2 (secreted frizzled related protein 2)
- WNT8B (Wnt family member 8B)
- SEMA6D (semaphorin 6D)
- CHRDL2 (chordin like 2)
- CFC1B (cryptic, EGF-CFC family member 1B)
- SEMA3D (semaphorin 3D)
- ADAM18 (ADAM metallopeptidase domain 18)
- SEMA3A (semaphorin 3A)
- NTN5 (netrin 5)
- HEG1 (heart development protein with EGF like domains 1)
- WIF1 (Wnt inhibitory factor 1)
- CHRDL1 (chordin like 1)
- METRN (meteorin, glial cell differentiation regulator)
- SFRP4 (secreted frizzled related protein 4)
- CATSPERG (catsper channel auxiliary subunit gamma)
- ANGPT4 (angiopoietin 4)
- SEMA3G (semaphorin 3G)
- SMOC1 (SPARC related modular calcium binding 1)
- FRZB (frizzled related protein)
- NPNT (nephronectin)
- COL4A2 (collagen type IV alpha 2 chain)
- CCBE1 (collagen and calcium binding EGF domains 1)
- MMP19 (matrix metallopeptidase 19)
- WNT9A (Wnt family member 9A)
- EDIL3 (EGF like and discoidin domains 3)
- WNT1 (Wnt family member 1)
- MGP (matrix Gla protein)
- SEMA3F (semaphorin 3F)
- AGRN (agrin)
- ANGPT1 (angiopoietin 1)
- MYDGF (myeloid derived growth factor)
- TLL2 (tolloid like 2)
- HSPG2 (heparan sulfate proteoglycan 2)
- POGLUT1 (protein O-glucosyltransferase 1)
- OLFML3 (olfactomedin like 3)
- DKK4 (dickkopf Wnt signaling pathway inhibitor 4)
- MFNG (MFNG O-fucosylpeptide 3-beta-N-acetylglucosaminyltransferase)
- PDILT (protein disulfide isomerase like, testis expressed)
- CNMD (chondromodulin)
- SEMA3C (semaphorin 3C)
- TULP3 (TUB like protein 3)
- DHH (desert hedgehog signaling molecule)
- COLEC11 (collectin subfamily member 11)
- DKK2 (dickkopf Wnt signaling pathway inhibitor 2)
- WNT3 (Wnt family member 3)
- IHH (Indian hedgehog signaling molecule)
- IGSF10 (immunoglobulin superfamily member 10)
- FBXO45 (F-box protein 45)
- PI15 (peptidase inhibitor 15)
- SEMA4G (semaphorin 4G)
- CSPG5 (chondroitin sulfate proteoglycan 5)
- COL19A1 (collagen type XIX alpha 1 chain)
- SHH (sonic hedgehog signaling molecule)
- WNT10B (Wnt family member 10B)
- FREM1 (FRAS1 related extracellular matrix 1)
- NGRN (neugrin, neurite outgrowth associated)
- TCTN1 (tectonic family member 1)
- NOG (noggin)
- WNT2 (Wnt family member 2)
- LFNG (LFNG O-fucosylpeptide 3-beta-N-acetylglucosaminyltransferase)
- SERPINE2 (serpin family E member 2)
- DKK1 (dickkopf Wnt signaling pathway inhibitor 1)
- EGFL7 (EGF like domain multiple 7)
- EGFL6 (EGF like domain multiple 6)
- CFC1 (cryptic, EGF-CFC family member 1)
- WNT10A (Wnt family member 10A)
- FLRT3 (fibronectin leucine rich transmembrane protein 3)
- PLAC1 (placenta associated 1)

Gene class: Developmental protein
